# pentose metabolic process

Organism: Homo sapiens
Source: Gene Ontology annotations
Aspect: biological process
Evidence codes: IBA biological aspect of ancestor

The chemical reactions and pathways involving a pentose, any monosaccharide with a chain of five carbon atoms in the molecule.

Genes annotated directly (1):
- FGGY (FGGY carbohydrate kinase domain containing): involved in, IBA

Further genes annotated to more specific terms (10):
- DCXR (dicarbonyl and L-xylulose reductase)
- DHDH (dihydrodiol dehydrogenase)
- G6PD (glucose-6-phosphate dehydrogenase)
- NUDT5 (nudix hydrolase 5)
- OTOG (otogelin)
- OTOGL (otogelin like)
- RBKS (ribokinase)
- RPIA (ribose 5-phosphate isomerase A)
- UXS1 (UDP-glucuronate decarboxylase 1)
- XYLB (xylulokinase)

Identifier: GO:0019321
Synonyms: pentose metabolism
Parent terms: is a monosaccharide metabolic process
Child terms with annotated genes: xylulose metabolic process (2); D-ribose metabolic process (3); pentose biosynthetic process (1); pentose catabolic process (4); arabinose metabolic process (2); D-xylose metabolic process (3)
